# Ganglioside GM3 (d18:1/20:0)

Organism: Homo sapiens
Source: Harmonizome dataset HMDB Metabolites of Enzymes
Set type: metabolite
Association: protein-metabolite associations by manual literature curation
Measurement: association by literature curation

Genes (46):
- B3GALT5 (beta-1,3-galactosyltransferase 5)
- B3GNT5 (UDP-GlcNAc:betaGal beta-1,3-N-acetylglucosaminyltransferase 5)
- B4GALNT1 (beta-1,4-N-acetyl-galactosaminyltransferase 1)
- CD1A (CD1a molecule)
- CD1B (CD1b molecule)
- CD1C (CD1c molecule)
- CD1D (CD1d molecule)
- CD1E (CD1e molecule)
- CPTP (ceramide-1-phosphate transfer protein)
- GBA2 (glucosylceramidase beta 2)
- GBGT1 (globoside alpha-1,3-N-acetylgalactosaminyltransferase 1 (FORS blood group))
- GLTP (glycolipid transfer protein)
- GLTPD2 (glycolipid transfer protein domain containing 2)
- GM2A (ganglioside GM2 activator)
- GPAA1 (glycosylphosphatidylinositol anchor attachment 1)
- HEXA (hexosaminidase subunit alpha)
- HEXB (hexosaminidase subunit beta)
- LBP (lipopolysaccharide binding protein)
- NEU1 (neuraminidase 1)
- NEU2 (neuraminidase 2)
- NEU4 (neuraminidase 4)
- NPC2 (NPC intracellular cholesterol transporter 2)
- PIGA (phosphatidylinositol glycan anchor biosynthesis class A)
- PIGB (phosphatidylinositol glycan anchor biosynthesis class B)
- PIGC (phosphatidylinositol glycan anchor biosynthesis class C)
- PIGF (phosphatidylinositol glycan anchor biosynthesis class F)
- PIGG (phosphatidylinositol glycan anchor biosynthesis class G (EMM blood group))
- PIGH (phosphatidylinositol glycan anchor biosynthesis class H)
- PIGK (phosphatidylinositol glycan anchor biosynthesis class K)
- PIGL (phosphatidylinositol glycan anchor biosynthesis class L)
- PIGM (phosphatidylinositol glycan anchor biosynthesis class M)
- PIGN (phosphatidylinositol glycan anchor biosynthesis class N)
- PIGO (phosphatidylinositol glycan anchor biosynthesis class O)
- PIGP (phosphatidylinositol glycan anchor biosynthesis class P)
- PIGQ (phosphatidylinositol glycan anchor biosynthesis class Q)
- PIGS (phosphatidylinositol glycan anchor biosynthesis class S)
- PIGT (phosphatidylinositol glycan anchor biosynthesis class T)
- PIGU (phosphatidylinositol glycan anchor biosynthesis class U)
- PIGV (phosphatidylinositol glycan anchor biosynthesis class V)
- PIGW (phosphatidylinositol glycan anchor biosynthesis class W)
- PIGX (phosphatidylinositol glycan anchor biosynthesis class X)
- PIGY (phosphatidylinositol glycan anchor biosynthesis class Y)
- PIGZ (phosphatidylinositol glycan anchor biosynthesis class Z (Gwada blood group))
- PLEKHA8 (pleckstrin homology domain containing A8)
- PLEKHA8P1 (pleckstrin homology domain containing A8 pseudogene 1)
- ST3GAL5 (ST3 beta-galactoside alpha-2,3-sialyltransferase 5)

Link: http://www.hmdb.ca/metabolites/HMDB04846
